# AIDS-Associated Nephropathy

Organism: Homo sapiens
Source: Enrichr library DisGeNET
Set type: genes associated with a disease
Resource: https://www.disgenet.org

Genes (30):
- ACE (angiotensin I converting enzyme)
- ACTN4 (actinin alpha 4)
- AGTR1 (angiotensin II receptor type 1)
- APOE (apolipoprotein E)
- APOL1 (apolipoprotein L1)
- CFH (complement factor H)
- CMKLR2 (chemerin chemokine-like receptor 2)
- DKK1 (dickkopf Wnt signaling pathway inhibitor 1)
- EPHB2 (EPH receptor B2)
- IFNA1 (interferon alpha 1)
- IFNGR1 (interferon gamma receptor 1)
- IGFBP7 (insulin like growth factor binding protein 7)
- ITIH4 (inter-alpha-trypsin inhibitor heavy chain 4)
- KDR (kinase insert domain receptor)
- KLF15 (KLF transcription factor 15)
- KLF6 (KLF transcription factor 6)
- LCN2 (lipocalin 2)
- MAPK1 (mitogen-activated protein kinase 1)
- MTOR (mechanistic target of rapamycin kinase)
- MYH9 (myosin heavy chain 9)
- NFKB1 (nuclear factor kappa B subunit 1)
- RARA (retinoic acid receptor alpha)
- RBBP6 (RB binding protein 6, ubiquitin ligase)
- SDK1 (sidekick cell adhesion molecule 1)
- SYNPO (synaptopodin)
- TAT (tyrosine aminotransferase)
- TERT (telomerase reverse transcriptase)
- TGFB3 (transforming growth factor beta 3)
- UBD (ubiquitin like modifier D)
- VEGFA (vascular endothelial growth factor A)
